Organism: Drosophila melanogaster
Source: TFLink, small- and large-scale evidence

Targets (10):
mts, CG5541, eIF2Bbeta, Rack1, Ugalt, kn, did, Dic1, Elp6, moody

Transcription factor: nau (nautilus)
